Gene list: MOT2
Organism: Saccharomyces cerevisiae
Source: YeastEnrichr library PPI Hubs BioGRID 2018
Set type: interaction partners of the named gene

Genes (67):
- CAF120 (Caf120p)
- CAF130 (CCR4-NOT core subunit CAF130)
- CAF40 (CCR4-NOT core subunit CAF40)
- CCR4 (CCR4-NOT core exoribonuclease subunit CCR4)
- CDC36 (CCR4-NOT core subunit CDC36)
- CDC39 (CCR4-NOT core subunit CDC39)
- CNOT1
- DEF1 (DNA damage-responsive RNA polymerase-degradation factor DEF1)
- DHH1 (DExD/H-box ATP-dependent RNA helicase DHH1)
- DSN1 (MIND complex subunit DSN1)
- DST1 (transcription elongation factor DST1)
- ECM29 (Ecm29p)
- EGD1 (Egd1p)
- HEK2 (Hek2p)
- HHT1 (histone H3)
- HHT2 (histone H3)
- HRP1 (Hrp1p)
- HSP82 (Hsp90 family chaperone HSP82)
- IGO1 (phosphatase regulator)
- JHD2 (histone demethylase)
- JSN1 (Jsn1p)
- LSM3 (U4/U6-U5 snRNP complex subunit LSM3)
- MLP2 (Mlp2p)
- MOT2 (CCR4-NOT core ubiquitin-protein ligase subunit MOT2)
- MTR4 (ATP-dependent RNA helicase MTR4)
- NOT3 (CCR4-NOT core subunit NOT3)
- NOT5 (CCR4-NOT core subunit NOT5)
- NST1 (Nst1p)
- PAT1 (deadenylation-dependent mRNA-decapping factor PAT1)
- PIN4 (Pin4p)
- POP2 (CCR4-NOT core DEDD family RNase subunit POP2)
- PRE10 (proteasome core particle subunit alpha 7)
- PRE5 (proteasome core particle subunit alpha 6)
- PRE6 (proteasome core particle subunit alpha 4)
- PRE8 (proteasome core particle subunit alpha 2)
- PRE9 (proteasome core particle subunit alpha 3)
- PUF2 (Puf2p)
- PUP2 (proteasome core particle subunit alpha 5)
- RPB3 (DNA-directed RNA polymerase II core subunit RPB3)
- RPL16A (60S ribosomal protein uL13 RPL16A)
- RPN11 (proteasome regulatory particle lid subunit RPN11)
- RPN8 (proteasome regulatory particle lid subunit RPN8)
- RPO21 (DNA-directed RNA polymerase II core subunit RPO21)
- RPS7A (40S ribosomal protein eS7 RPS7A)
- RPT6 (proteasome regulatory particle base subunit RPT6)
- RRP42 (exosome non-catalytic core subunit RRP42)
- SAM1 (methionine adenosyltransferase SAM1)
- SAM2 (methionine adenosyltransferase SAM2)
- SAN1 (ubiquitin-protein ligase SAN1)
- SBP1 (Sbp1p)
- SCL1 (proteasome core particle subunit alpha 1)
- SCP160 (Scp160p)
- SKI6 (exosome non-catalytic core subunit SKI6)
- SMY2 (Smy2p)
- SPT20 (Spt20p)
- SSA1 (Hsp70 family ATPase SSA1)
- SSB2 (Hsp70 family ATPase SSB2)
- SSN8 (cyclin-dependent protein serine/threonine kinase regulator SSN8)
- TMA108 (Tma108p)
- TMA46 (translation machinery-associated protein TMA46)
- UBC4 (E2 ubiquitin-conjugating protein UBC4)
- UBC5 (E2 ubiquitin-conjugating protein UBC5)
- UBE2D2
- UBE2E1
- UBE2E3
- WHI3 (mRNA-binding protein WHI3)
- YAP1 (DNA-binding transcription factor YAP1)
